Organism: Homo sapiens
Source: GTRD 20.06
Method: at least one ChIP-seq meta-cluster of the factor in the promoter, -1000 to +100 bp from the transcription start site

Bound genes (2715):
A2MP1, AARSD1, ABCA11P, ABCA12, ABCB8, ABCC3, ABCD2, ABHD12, ABHD17B, ABHD2, ABI3BP, ABL2, ABLIM1, ABRAXAS1, ABT1, AC002310.2, AC004053.1, AC004223.2, AC005332.6, AC005523.1, AC005540.1, AC005580.1, AC006987.2, AC007036.3, AC007100.1,
AC007610.2, AC007731.3, AC008543.5, AC008659.1, AC008686.1, AC008738.1, AC008966.2, AC009086.2, AC009127.1, AC009309.1, AC009754.1, AC009812.1, AC011498.1, AC011611.2, AC011731.1, AC012313.9, AC013394.1, AC013565.3, AC015849.2, AC016687.2, AC016831.1, AC022098.4, AC022364.1, AC023389.1, AC026202.3,
AC026355.3, AC026726.1, AC027279.1, AC060234.3, AC068205.2, AC069213.1, AC072062.1, AC073657.1, AC074032.1, AC076968.1, AC079305.1, AC083880.1, AC084036.1, AC084082.1, AC084125.3, AC084346.1, AC087239.1, AC090587.2, AC090922.1, AC090948.2, AC092839.2, AC092944.1, AC093249.2, AC093484.2, AC093503.2,
AC095057.2, AC096920.1, AC097641.2, AC103591.3, AC104389.5, AC104662.2, AC111170.1, AC112907.1, AC112907.3, AC113615.1, AC114956.1, AC119396.1, AC123595.2, AC123912.1, AC126696.1, AC127002.2, AC132872.1, AC135782.3, AC136475.5, AC136475.7, AC243960.1, ACAA2, ACADM, ACBD4, ACIN1,
ACLY, ACO2, ACOT8, ACTR6, AD000671.3, ADA2, ADAD2, ADAP1, ADORA3, ADSS2, AFG2A, AGFG2, AHCYL1, AHI1, AKAP1, AKAP13, AKAP2, AKAP7, AKT2, AKTIP, AL008721.1, AL022324.3, AL024474.2, AL034428.1, AL117332.1,
AL117378.2, AL121820.2, AL121845.4, AL132796.1, AL132857.1, AL133551.1, AL138831.1, AL138966.2, AL139807.1, AL158071.4, AL158211.2, AL158832.1, AL161756.1, AL162595.2, AL353152.1, AL353622.2, AL353681.1, AL353708.3, AL355297.2, AL356055.1, AL358781.1, AL359979.1, AL360012.1, AL512604.3, AL513324.1,
AL590787.1, AL592295.4, AL662844.4, ALDOA, ALG10B, ALG9, ALKBH2, ALKBH5, ALOXE3, ALPK1, AMBRA1, AMD1, AMFR, AMPD2, ANAPC15, ANG, ANGEL2, ANKIB1, ANKRA2, ANKRD11, ANKRD17, ANKRD26, ANKRD28, ANKRD40, ANKRD54,
ANKRD55-AS1, ANO6, ANTXR2, ANXA2R, AOAH, AOX2P, AP000786.1, AP000911.1, AP001046.1, AP001432.1, AP001437.1, AP003419.2, AP005482.2, AP1AR, AP2S1, AP3S2, AP4B1, AP4M1, APBB1, APBB1IP, APLP2, APOBR, APOL2, APOLD1, APTX,
AQP4-AS1, AQR, ARAP2-AS1, AREL1, ARF4, ARF6, ARFGAP1, ARG2, ARHGAP1, ARHGAP11A, ARHGAP11B-DT, ARHGAP19, ARHGAP19-SLIT1, ARHGAP24, ARHGAP30, ARHGAP4, ARHGAP45, ARHGDIB, ARHGEF3, ARHGEF4, ARHGEF7, ARID1A, ARID1B, ARID2, ARID4A,
ARID4B, ARIH1, ARL14EP, ARL6IP5, ARL8B, ARMC1, ARMC6, ARMH3, ARMH4, ARRDC3, ARRDC3-AS1, ARRDC4, ARSG, ASCL4, ASF1A, ASIC1, ASPM, ATAD2B, ATF4, ATF7IP, ATG2A, ATG5, ATP2B4, ATP2C1, ATP5F1B,
ATP5MC2, ATP5MC3, ATP5MK, ATP5PB, ATP5PF, ATP6V0A1, ATP6V0CP3, ATP6V1E1, ATP6V1G2, ATP6V1G2-DDX39B, ATXN7, ATXN7L3B, AURKA, AZIN1, B2M, B4GALNT3, B4GAT1, B4GAT1-DT, BACH2, BAG1, BAG2, BAHCC1, BAIAP2, BANF1, BAP1,
BATF, BAZ1A, BAZ1B, BBIP1, BBX, BCAS3, BCHE, BCL2L1, BCL2L12, BCL2L13, BCL7C, BCL9, BCLAF1, BCYRN1, BDH2, BET1, BFSP2, BICRAL, BIRC3, BLM, BLOC1S3, BLOC1S5, BLOC1S5-TXNDC5, BLZF1, BMF,
BNIP2, BNIP3P39, BORCS8, BRD2, BRD8, BRD9P1, BRDT, BRF2, BRPF3, BRSK1, BSG, BTBD19, BTD, BTK, BTLA, BTRC, BUB1B, BUD31, C10orf143, C10orf88, C12orf60, C12orf75-AS1, C12orf76, C14orf119, C15orf62,
C17orf75, C19orf48P, C19orf53, C1GALT1, C1orf174, C20orf204, C20orf96, C22orf39, C22orf46P, C2CD3, C2CD5, C3orf38, C3orf85, C4orf46, C5orf34, C9orf85, CAB39L, CACNA1D, CACNA2D4, CALCOCO2, CALM2, CALR, CAMK4, CAND1, CAP1,
CAPG, CAPZA1, CARNMT1, CARS2, CASC3, CASP3, CASS4, CATSPERD, CATSPERG, CCAR2, CCDC107, CCDC137P1, CCDC159, CCDC163, CCDC167, CCDC174, CCDC25, CCDC30, CCDC47, CCDC51, CCDC57, CCDC59, CCDC66, CCDC69, CCDC77,
CCDC88C, CCDC90B, CCDC91, CCHCR1, CCNB1IP1, CCNB2, CCNC, CCND3, CCNG1, CCNG2, CCNT1, CCP110, CCR1, CCR7, CCT6A, CCT6B, CCT7, CD274, CD28, CD2BP2, CD4, CD48, CD69, CD81, CDC14A,
CDC14B, CDC16, CDC23, CDC25A, CDC37, CDC42SE2, CDCA7, CDIPT, CDIPTOSP, CDK12, CDK17, CDK19, CDK5, CDK5RAP1, CDK5RAP2, CDKAL1, CDKL1, CDKL3, CDV3, CEACAM21, CEBPB-AS1, CENATAC, CENPF, CENPQ, CENPU,
CEP112, CEP128, CEP164, CEP19, CEP20, CEP250, CEP41, CEP44, CEP70, CEP85L, CEP89, CEP95, CEP97, CETN3-AS1, CFAP157, CFAP20, CFAP418, CFAP57, CFL1P1, CFTR, CGGBP1, CHAC1, CHAF1A, CHCHD2, CHCHD3,
CHD1, CHD2, CHD6, CHEK2, CHFR, CHMP4A, CHMP5, CHMP7, CHP1, CHRM3-AS2, CHRNA3, CHST2, CHSY1, CIP2A, CIRBP, CISD2, CISH, CIT, CKMT2-AS1, CLASP1, CLDN12, CLEC2D, CLEC4OP, CLIC1, CLIP1,
CLN3, CLP1, CLPB, CLPP, CLPX, CMAHP, CNDP2, CNEP1R1, CNIH1, CNOT3, CNTRL, COA1, COA4, COG1, COG3, COIL, COPA, COPE, COPS2, COPS3, COPS4, COPS7A, COQ2, COQ7, COQ7-DT,
CORO1A, CORO1C, COX14, COX16, COX17, COX20, COX6A1, COX6B1, COX6C, COX7A2, COX7B, COX7C, COX8A, CPEB3, CPNE7, CPSF3, CPVL, CPXM1, CRADD, CRAT37, CREB3L3, CREB3L4, CREG2, CREM, CRIPTO,
CRK, CRLF2, CRTC2, CRTC3, CRYBG3, CRYZ, CS, CSK, CSMD1, CSNK2B, CST7, CSTF1, CSTPP1, CTB-30L5.1, CTSC, CTSH, CTSS, CTU1, CUL4A, CUTALP, CWC25, CXCR6, CXXC4-AS1, CYB5B, CYP1B1-AS1,
CYREN, CYRIB, CYTH2, DAAM1, DAB1, DACT3, DACT3-AS1, DARS1-AS1, DAZAP1, DBF4B, DBNDD1, DBR1, DCAF1, DCAF11, DCAF15, DCAF6, DCAF7, DCAKD, DCLRE1B, DCP2, DCPH1, DCTN3, DCTN4, DDA1, DDOST,
DDX11, DDX11-AS1, DDX12B, DDX21, DDX24, DDX4, DDX42, DDX49, DDX5, DEDD, DEGS1, DENND1B, DEPP1, DESI1, DGKA, DGKD, DGLUCY, DGUOK, DHPS, DHRS3, DHX16, DHX36, DIABLO, DIAPH3, DIMT1P1,
DIPK1A, DLG2, DLG4, DLGAP4, DLGAP5, DMC1, DMWD, DMXL1, DNAH10, DNAJB1, DNAJB11, DNAJB4, DNAJC1, DNAJC12, DNAL4, DNM2, DNMT1, DOCK10, DOCK8, DOCK9, DOK2, DPH3, DPH5-DT, DPM1, DPP9,
DRC10, DRC12, DRC3, DRC9, DSN1, DTL, DTX4, DUS3L, DUSP10, DUSP6, DYM, DYNC1I2, DYNLRB1, DYRK1A, DYRK4, E2F3, EBNA1BP2, EBP, ECH1, ECPAS, ECT2, EDEM2, EEF1A1, EEF1A1P24, EEF2,
EFCAB14, EFNA1, EFNA5, EGLN2, EGR2, EHBP1, EHMT2, EID1, EIF1, EIF1AD, EIF2A, EIF2AK3, EIF2AK3-DT, EIF2B3, EIF2B4, EIF3D, EIF3E, EIF3F, EIF3H, EIF4A2, EIF4G2, EIF4G3, ELAC2, ELF1, ELK1,
ELL, ELL3, ELMO1, ELMO2, ELMOD3, ELOC, ELOF1, ELOVL5, ELP3, ELP6, EME1, EMG1, EMG1-1, ENKD1, ENOX2, ENPP2, ENSG00000064489, ENSG00000111780, ENSG00000124224, ENSG00000133961, ENSG00000139323, ENSG00000140650, ENSG00000141858, ENSG00000145979, ENSG00000152926,
ENSG00000159216, ENSG00000166272, ENSG00000171570, ENSG00000176124, ENSG00000176659, ENSG00000179082, ENSG00000181227, ENSG00000182109, ENSG00000187534, ENSG00000196826, ENSG00000196951, ENSG00000197912, ENSG00000198923, ENSG00000202360, ENSG00000203435, ENSG00000203497, ENSG00000205622, ENSG00000206828, ENSG00000214106, ENSG00000214145, ENSG00000214559, ENSG00000215483, ENSG00000218018, ENSG00000223282, ENSG00000223797,
ENSG00000224157, ENSG00000224358, ENSG00000224505, ENSG00000224555, ENSG00000224897, ENSG00000225173, ENSG00000225264, ENSG00000225513, ENSG00000225650, ENSG00000225745, ENSG00000225813, ENSG00000225978, ENSG00000226133, ENSG00000226389, ENSG00000227160, ENSG00000227508, ENSG00000227540, ENSG00000227671, ENSG00000228159, ENSG00000228327, ENSG00000228404, ENSG00000229097, ENSG00000229140, ENSG00000229666, ENSG00000229989,
ENSG00000230022, ENSG00000230138, ENSG00000230155, ENSG00000230310, ENSG00000230526, ENSG00000230612, ENSG00000230731, ENSG00000232298, ENSG00000232334, ENSG00000232963, ENSG00000234494, ENSG00000234816, ENSG00000234999, ENSG00000235151, ENSG00000235354, ENSG00000235431, ENSG00000235513, ENSG00000235532, ENSG00000235790, ENSG00000236030, ENSG00000236307, ENSG00000237004, ENSG00000237054, ENSG00000237092, ENSG00000237139,
ENSG00000237499, ENSG00000237550, ENSG00000237797, ENSG00000237945, ENSG00000238021, ENSG00000239944, ENSG00000239969, ENSG00000240163, ENSG00000241641, ENSG00000243495, ENSG00000244301, ENSG00000244490, ENSG00000244573, ENSG00000244668, ENSG00000245322, ENSG00000245330, ENSG00000246627, ENSG00000248161, ENSG00000248275, ENSG00000248884, ENSG00000249494, ENSG00000250061, ENSG00000250106, ENSG00000250485, ENSG00000251131,
ENSG00000251508, ENSG00000253320, ENSG00000254692, ENSG00000254843, ENSG00000255121, ENSG00000255139, ENSG00000255234, ENSG00000255292, ENSG00000255507, ENSG00000255508, ENSG00000256077, ENSG00000256100, ENSG00000256237, ENSG00000256646, ENSG00000257043, ENSG00000257052, ENSG00000257221, ENSG00000257303, ENSG00000257379, ENSG00000257489, ENSG00000258271, ENSG00000258325, ENSG00000258446, ENSG00000258704, ENSG00000258752,
ENSG00000258826, ENSG00000259003, ENSG00000259088, ENSG00000259171, ENSG00000259228, ENSG00000259273, ENSG00000259316, ENSG00000259467, ENSG00000259522, ENSG00000259632, ENSG00000259953, ENSG00000260219, ENSG00000260302, ENSG00000260455, ENSG00000260475, ENSG00000260479, ENSG00000260927, ENSG00000261002, ENSG00000261202, ENSG00000261208, ENSG00000261349, ENSG00000262001, ENSG00000262633, ENSG00000262728, ENSG00000263020,
ENSG00000263369, ENSG00000263551, ENSG00000263884, ENSG00000263917, ENSG00000264057, ENSG00000264164, ENSG00000264630, ENSG00000264920, ENSG00000265342, ENSG00000266891, ENSG00000266978, ENSG00000267022, ENSG00000267059, ENSG00000267144, ENSG00000267146, ENSG00000267179, ENSG00000267239, ENSG00000267265, ENSG00000267268, ENSG00000267375, ENSG00000267383, ENSG00000267654, ENSG00000267662, ENSG00000267751, ENSG00000268133,
ENSG00000268173, ENSG00000268400, ENSG00000268744, ENSG00000268750, ENSG00000268870, ENSG00000268889, ENSG00000269145, ENSG00000269476, ENSG00000269533, ENSG00000269755, ENSG00000269921, ENSG00000269998, ENSG00000270136, ENSG00000271784, ENSG00000271849, ENSG00000271888, ENSG00000272146, ENSG00000272282, ENSG00000272298, ENSG00000272647, ENSG00000272869, ENSG00000272888, ENSG00000272921, ENSG00000273155, ENSG00000273179,
ENSG00000273269, ENSG00000273345, ENSG00000274915, ENSG00000274949, ENSG00000275198, ENSG00000275294, ENSG00000275406, ENSG00000275908, ENSG00000276991, ENSG00000277108, ENSG00000277496, ENSG00000278773, ENSG00000279040, ENSG00000279119, ENSG00000279407, ENSG00000279420, ENSG00000280139, ENSG00000280232, ENSG00000280304, ENSG00000280326, ENSG00000280987, ENSG00000280991, ENSG00000281010, ENSG00000281311, ENSG00000281501,
ENSG00000281760, ENSG00000281873, ENSG00000282885, ENSG00000282988, ENSG00000283549, ENSG00000283623, ENSG00000283635, ENTPD1-AS1, ENY2, EOLA1, EOLA1-DT, EPC1, EPCIP-AS1, EPHA1, EPHA1-AS1, EPHB1, EPN2-AS1, EPRS1, ERAP2, ERCC2, ERGIC2, ERH, ERLIN2, ERV3-1, ERVK3-1,
ESCO2, ESF1, ESR2, ESS2, ETFA, ETFBKMT, ETFDH, ETS1-AS1, EVI2A, EVI2B, EVI5L, EVL, EXD1, EXO1, EXOC1, EXOC4, EXOSC8, EXPH5, EXTL2, FAAP24, FADS1, FADS2, FAF2, FAM107B, FAM117A,
FAM120AOS, FAM124B, FAM133B, FAM13A, FAM161A, FAM32A, FANCG, FANCM, FARS2-AS2, FASTKD1, FAT1, FBXL2, FBXL5, FBXO11, FBXO24, FBXW7, FCF1, FCHSD2, FCMR, FDPS, FDXR, FEM1A, FGF7, FGFR1, FH,
FIRRM, FKBP14, FKBP3, FKBP5, FLAD1, FMO4, FNBP4, FNTB, FOCAD, FOXN3, FPR3, FREM3, FUZ, FXYD2, FYN, GABPA, GALK2, GALNT6, GANC, GAR1, GAR1-DT, GARNL3, GART, GAS7, GATAD2A,
GATB, GBP1P1, GBP2, GCDH, GCHFR, GDF5, GDF9, GEMIN6, GFI1B, GFM1, GGA1, GGACT, GGCT, GGPS1, GIHCG, GIMAP2, GLB1, GLI1, GLI3, GLRX5, GM2A, GNA12, GNAO1, GNB5, GNG2,
GOLGB1, GOLPH3L, GOLT1B, GON4L, GOPC, GORAB-AS1, GORASP2, GOSR1, GOSR2, GPA33, GPANK1, GPAT4, GPBP1L1, GPN3, GPR108, GPR137C, GPR160, GPR18, GPR19, GRAP2, GRB2, GRHL3, GRK6, GRPEL1, GS1-24F4.2,
GSK3A, GSTCD, GTF2A2, GTF2B, GTF2E1, GTF2E2, GTF2H4, GTF2I, GTF3C1, GTF3C5, GTPBP1, GTPBP3, GUK1, GYS1, GZMA, H1-5, H2AC10P, H2AC13, H2AC15, H2AC17, H2AC20, H2AC7, H2AC9P, H2AZ1, H2AZ2-DT,
H2BC10, H2BC13, H2BC15, H2BC17, H2BC18, H2BC21, H2BC3, H2BC7, H3-3B, H3C1, H3C11, H3C12, H3C13, H3C4, H3C8, H3P33, H4C1, H4C16, H4C3, H4C8, H6PD, HACE1, HACL1, HAPSTR1, HAR1B,
HARS1, HARS2, HAS3, HAT1, HAUS5, HAUS5-DT, HAX1, HBP1, HCG22, HCG27, HDAC4, HDAC9, HDGFL2, HECTD1, HELQ, HEMGN, HEXIM1, HEXIM2, HFE, HHIP, HIF1AN, HIRA, HIVEP3, HLA-DMB, HMBOX1,
HMG20A, HMGB1P44, HNRNPA1P49, HNRNPH3, HNRNPL, HNRNPLL, HOMER2, HOMEZ, HOXA-AS3, HPCAL1, HPS4, HSCB, HSP90B1, HSPA1B, HSPB6, HTR2B, HTT, HYCC1, HYCC2, ICE2, ICOS, ID1, IDE, IFI16, IFI27L1,
IFI44, IFI6, IFITM1, IFRD1, IFT46, IGF1, IGFL2-AS1, IGHVII-15-1, IGHVII-44-2, IGLV3-16, IL16, IL1RAP, IL2, IL23A, IL26, IL2RG, IL9R, ILF2, ILF3, ILF3-DT, IMMT, IMP3, IMP4, INCENP, ING1,
ING3, INKA2, INTS10, INTS12, INTS13, INTS5, INTS6, INTS6-AS1, INTS6L, INTS6L-AS1, INTS7, INTS9, IPCEF1, IPO11, IPO4, IPPK, IQGAP2, IRAG2, IRF2, IRF2-DT, IRF3, IRGQ, ITFG2-AS1, ITGA5, ITGAE,
ITGAL, ITGB1BP1, ITK, ITPKB, ITPKB-IT1, IVD, IWS1, JAML, JARID2, JARID2-AS1, JMJD7, KANSL1, KANSL2, KANTR, KAT2A, KAT2B, KAT6B, KAT7, KATNB1, KBTBD2, KBTBD8, KCNA2, KCNAB2, KCNN4, KCTD1,
KDM1A, KDM2B, KDM3A, KDM4C, KDM5A, KDM5C, KGD4, KHDC4, KHSRP, KIAA0232, KIAA1671, KIF14, KIF20A, KIF23, KIF2C, KLC2, KLC4, KLF6, KLHDC3, KLHL20, KLHL28, KLHL29, KLHL6, KMT5A, KNL1,
KPNA1, KPNA2, KPNA6, KRABD5, KRIT1, KRTAP5-14P, LAIR1, LAMA4, LAS1L, LATS1, LAX1, LBHD1, LCMT1, LCMT1-AS1, LCP1, LDLR, LDLRAD4, LEF1-AS1, LENG1, LENG8, LENG8-AS1, LENG9, LETM2, LGALS2, LIMS1-AS1,
LIMS2, LIN37, LINC-PINT, LINC00426, LINC00861, LINC00869, LINC00951, LINC01163, LINC01215, LINC01252, LINC01353, LINC01409, LINC01431, LINC01619, LINC01679, LINC01703, LINC01806, LINC01825, LINC01878, LINC01970, LINC02068, LINC02285, LINC02288, LINC02366, LINC02391,
LINC02404, LINC02481, LINC02714, LINC02731, LINC02777, LINC02798, LINC02980, LINC03009, LINC03040, LINC03046, LINC03235, LINS1, LIPC, LIPT1, LITAF, LIX1, LIX1L-AS1, LMAN2, LMBR1L, LMTK3, LNCATV, LOC100288637, LOC100419293, LOC100421465, LOC100421468,
LOC101927018, LOC101927237, LOC101927259, LOC101927822, LOC101928796, LOC101929698, LOC102723701, LOC105274304, LOC105370777, LOC105371773, LOC105372321, LOC105372430, LOC105372738, LOC105374971, LOC105375448, LOC105376892, LOC107985532, LOC124900246, LOC124900406, LOC124900537, LOC124902860, LOC124903436, LOC124904478, LOC124905170, LOC124906209,
LOC645266, LOC93429, LONP1, LPAR5, LPXN, LRCH4, LRP3, LRPPRC, LRRC28, LRRC41, LRRC51, LRRC61, LRRC70, LTBP3, LUC7L2, LUC7L3, LUCAT1, LY96, LYPLAL1, LYPLAL1-DT, LYRM7, LZTFL1, MADD, MAF, MAF1,
MAML1, MAN2A1, MAP2K2, MAP3K11, MAP3K3, MAP3K7, MAP3K9, MAP3K9-DT, MAP7D3, MAPK14, MAPKAPK3, MAPRE2, MARS1, MAST4, MAT2B, MBIP, MBNL1, MCM6, MCM7, MCM8, MCM9, MCRS1, MCTS1, MCU, MDC1,
MDH1, MDM4, MDN1, MEA1, MED11, MED13, MED15, MED16, MED18, MED19, MED29, MEF2A, MEF2C, MEIS2, METTL18, METTL25, METTL2A, MFAP1, MFAP4, MFGE8, MFSD6, MGAT1, MGP, MGRN1, MIATNB,
MICAL2, MICOS10, MICOS10-DT, MIGA1, MIGA2, MIIP, MIR100HG, MIR1289-1, MIR142HG, MIR155HG, MIR181A2HG, MIR301B, MIR3122, MIR3142HG, MIR3198-1, MIR365A, MIR3665, MIR3680-1, MIR3927, MIR4425, MIR4437, MIR4466, MIR4515, MIR4521, MIR4674,
MIR4727, MIR4736, MIR4754, MIR4999, MIR5087, MIR5188, MIR548AW, MIR5680, MIR599, MIR626, MIR638, MIR6813, MIR759, MIR875, MKKS, MKRN3, MMACHC, MMUT, MOB3A, MOCS3, MOSPD3, MPC1, MPC2, MPHOSPH9, MPND,
MPV17L2, MR1, MRPL11, MRPL19, MRPL2, MRPL27, MRPL3, MRPL32, MRPL4, MRPL41, MRPL47, MRPL51, MRPS12, MRPS14, MRPS16, MRPS18B, MRPS18C, MRPS22, MRPS23, MRTFA, MSANTD4, MSI2, MSL2, MTA3, MTERF4,
MTF2, MTFR1, MTFR2, MTHFD2, MTMR12, MTMR4, MTMR9, MTND2P7, MTO1, MTRF1L, MTRFR, MTSS1, MTUS1, MX2, MYB, MYL11, MYL6B, MYO1B, MYOF, MYOM2, N4BP2L2, NAA15, NAA35, NAB1, NACA,
NAE1, NAIF1, NALT1, NAPA, NAPEPLD, NAXD, NCALD, NCKAP1L, NCLN, NCOA2, NCSTN, NDUFA12, NDUFA6-DT, NDUFAF1, NDUFAF5, NDUFAF8, NDUFB11, NDUFB3, NDUFB5, NDUFC1, NDUFS4, NEAT1, NEDD9, NEK1, NEK2,
NEK2-DT, NELFE, NEMP2, NEU1, NF2, NFATC1, NFATC2IP, NFE2L1, NFE2L1-DT, NFE2L2, NFKBIB, NFKBIL1, NFKBIZ, NFX1, NFYC, NGDN, NHP2, NIBAN3, NID2, NIF3L1, NIN, NIPAL3, NISCH, NKG7, NLK,
NLN, NLRP3, NLRP6, NMBR, NME7, NMT1, NOD1, NONO, NOP10, NOSIP, NOTCH1, NPC1, NPHP4, NQO1-AS1, NR1H2, NR2C2AP, NR3C1, NRBF2, NRDC, NSMAF, NSMCE1, NSMCE1-DT, NSMF, NSUN6, NT5C2,
NTNG2, NUB1, NUBP2, NUCB1, NUCKS1, NUDCD1, NUDT2, NUDT6, NUFIP2, NUMA1, NUP205, NUP214, NUP54, NUP58, NUSAP1, NUTM1, NVL, NXF1, NXT1, OCIAD1, ODAD4, ODR4, OGG1, OIP5, OIP5-AS1,
OPN3, OR10T2, OR1F2P, OR4K11P, OR4K15, OR4K8P, ORC1, OSBP, OTUD3, OTUD5, OVOL1-AS1, OXA1L, OXA1L-DT, OXNAD1, OXR1, OXSR1, P4HB, PAAF1, PABIR1, PABPN1, PAF1, PAFAH2, PALD1, PAN2, PANK1,
PARP2, PATL2, PAXBP1, PCAT18, PCBP2, PCDH12, PCDH9, PCDHGA10, PCF11, PCID2, PCLAF, PCNA, PCNP, PCNX2, PCNX3, PCNX4, PCNX4-DT, PCSK4, PCSK7, PDAP1, PDCD1, PDCD11, PDCD4, PDCD7, PDE4A,
PDE4DIPP6, PDIA4, PDXDC2P-NPIPB14P, PDZD2, PEAK1, PEBP4-AS1, PEF1, PER1, PER2, PES1, PET100, PEX1, PEX6, PFDN6, PGM1, PGRMC2, PHB1, PHB2, PHC3, PHF12, PHF19, PHF5A, PHF7, PHF8, PHGDH,
PHLPP1, PHTF2, PI4K2A, PIF1, PIGC, PIGL, PIH1D1, PIK3CG, PIK3R1, PIK3R2, PIK3R3, PIM1, PIP4P1, PITPNM2, PKNOX1, PLAAT4, PLAC8, PLCG1, PLEKHA8, PLEKHB2, PLEKHH1, PLEKHJ1, PLK1, PLK4, PLOD3,
PLPP6, PLXDC1, PLXNC1, PM20D2, PMEL, PMPCB, PMS2P4, PNISR, PNKD, PNPLA7, PNPLA8, PNPO, PNPT1, PNRC1, PNRC1-DT, PNRC2, POC1B-GALNT4, POLD3, POLD4, POLG, POLG-DT, POLQ, POLR1A, POLR1G, POLR1H,
POLR1HASP, POLR2B, POLR2H, POLR2K, POLR2M, POLR3E, POT1, POU2AF1, POU2F1, PPIL3, PPM1B, PPME1, PPOX, PPP1R10, PPP1R11, PPP1R12B, PPP1R12C, PPP1R13L, PPP1R15A, PPP1R16B, PPP1R37, PPP1R9B, PPP2R5B, PPP2R5C, PPP4R3B,
PPP6R1, PPP6R3, PPRC1, PRDM1, PRDX3, PRIM2, PRKACB, PRKCB, PRKCH, PRKCH-AS1, PRKG2-AS1, PRKRIP1, PRLR, PRMT1, PRMT2IP, PRMT5, PRMT5-DT, PRMT7, PROSER2-AS1, PROSER3, PRP4K, PRPF18, PRPF19, PRPF31, PRPF38A,
PRPF40B, PRR11, PRR13, PRR14, PRR4, PRR5L, PRRG2, PSAP, PSIP1, PSKH2, PSMA2, PSMA3-AS1, PSMB3, PSMB4, PSMC2, PSMD1, PSMD8, PSPH, PSRC1, PSTK, PTCD3, PTH2, PTK2, PTK2B, PTK7,
PTPN22, PTPN6, PTPN7, PTPRQ, PWP1, PWWP2A, PXMP4, PXYLP1, QPCT, QPCTL, R3HDM1, RAB11A, RAB11B, RAB11B-AS1, RAB3D, RAB4B, RAB5B, RAB8A, RABGGTB, RABL3, RAD23B, RAD54L, RAD9B, RAF1, RALGAPA1,
RALGAPA2, RALGAPB, RAMAC, RANGRF, RAPGEF3, RARA, RB1-DT, RBM10, RBM14, RBM14-RBM4, RBM20, RBM23, RBM27, RBM27-POU4F3, RBM28, RBM39, RBM48, RBM8A, RBMS2, RBSN, RC3H2, RCC2, RCVRN, RDH11, RDH13,
RECQL, RECQL5, REEP6, REG4, REPIN1, RERE, RETREG3, RETSAT, RFC4, RFK, RFT1, RFWD3, RFX1, RFX8, RFXANK, RGL4, RGS3, RGS9, RHBDD1, RHOA, RHOC, RHOH, RIC8B, RINT1, RIOX1,
RIPK4, RIPOR2, RMDN1, RMND1, RMND5A, RMRP, RN7SL473P, RN7SL555P, RN7SL749P, RNA5SP146, RNA5SP21, RNA5SP382, RNA5SP492, RNASE4, RNASE6, RNF125, RNF139, RNF139-DT, RNF150, RNF166, RNF167, RNF169, RNF181, RNF26, RNF4,
RNF44, RNF6, RNFT2, RNMT, RNU11, RNU4-1, RNU4-63P, RNU5E-4P, RNU6-107P, RNU6-1276P, RNU6-2, RNU6-8, RNU6-9, RNU6-92P, RNU6-97P, RNU6ATAC, RNU7-27P, RNU7-60P, RNVU1-21, RNVU1-27, RNVU1-3, RNY4, RO60, RPA3, RPF1,
RPGRIP1, RPL18, RPL18A, RPL19P14, RPL21, RPL22, RPL22L1, RPL23, RPL23A, RPL24, RPL26P29, RPL27, RPL30, RPL32, RPL34, RPL34-DT, RPL34P21, RPL35, RPL35A, RPL38, RPL6, RPL7P45, RPL8P5, RPLP0P10, RPLP2P4,
RPPH1, RPS11, RPS13, RPS15A, RPS15AP29, RPS16P6, RPS18, RPS19, RPS19BP1, RPS25P7, RPS27, RPS27AP2, RPS3AP32, RPS5, RPS6, RPS6KA5, RPS6KB1, RPS7, RPTOR, RPUSD2, RRAGA, RRAS2, RRS1, RRS1-DT, RSAD2,
RSPH14, RSRC1, RSRP1, RTP2, RTTN, RUBCNL, RUMY2, RUVBL2, RWDD1, S100Z, SAMD13, SAMD9, SAP30BP, SAR1A, SAR1B, SARS2, SAXO1, SBDS, SBDSP1, SCAT1, SCFD2, SCOC, SCP2, SCYL3, SDHB,
SDHD, SDR39U1, SEC22B, SEC31A, SEL1L, SELL, SEMA5B, SENP7, SEPSECS, SEPTIN4-AS1, SEPTIN9, SERP1, SERTAD2, SERTAD3, SERTAD3-AS1, SESN2, SETD5, SETD9, SETDB2, SETP11, SF3A2, SF3B5, SFPQ, SGO2, SH2B1,
SH2D2A, SH3BP2, SH3BP5, SH3TC1, SHARPIN, SHB, SHC4, SHISA5, SHMT2, SHOC2, SHQ1, SIAH1, SIKE1, SIN3B, SIPA1L1, SIRT2, SIRT4, SKA2, SKIC2, SKIC8, SKP2, SLA, SLAIN1, SLC12A8, SLC16A1,
SLC16A7, SLC1A4, SLC22A11, SLC22A23, SLC25A11, SLC25A19, SLC25A20, SLC25A21, SLC25A23, SLC25A24, SLC25A25, SLC25A28, SLC25A38, SLC25A44, SLC25A46, SLC26A11, SLC26A4, SLC27A1, SLC27A5, SLC2A1, SLC30A7, SLC33A1, SLC34A1, SLC35F3, SLC37A3,
SLC37A4, SLC38A6, SLC38A9, SLC39A1, SLC39A8, SLC39A9, SLC44A1, SLC4A2, SLC60A2, SLC60A2-DT, SLC6A20, SLC7A11, SLC7A6, SLC7A8, SLFN11, SLFN12L, SLTM, SLX4IP, SMAD3-AS1, SMAD4, SMAD6, SMARCA2, SMC2, SMCO2, SMG5,
SMG7, SMG7-AS1, SMG8, SMUG1, SNAP23, SNHG10, SNHG17, SNHG19, SNHG25, SNHG29, SNORA21, SNORA44, SNORA50C, SNORA61, SNORA74C-1, SNORD104, SNORD108, SNORD118, SNORD2, SNORD42B, SNORD45C, SNORD59A, SNORD60, SNRNP35, SNRNP48,
SNRPA1-DT, SNRPB, SNRPB2, SNRPC, SNRPD2, SNRPE, SNRPG, SNTB2, SNTG2, SNU13, SNX16, SNX17, SNX3, SOAT2, SON, SP110, SP140, SP2, SP3, SPAG6, SPATA13, SPATC1L, SPC24, SPG11, SPHK2,
SPN, SPOCK2, SPPL2B, SPRING1, SPRY1, SPSB1, SPSB3, SPX, SRBD1, SREBF2, SRF, SRFBP1, SRGAP2C, SRP19, SRP54, SRP72, SRP9, SRRM1, SRRM5, SRSF1, SRSF10, SRSF6, SRSF7, SSR1, ST3GAL1,
ST3GAL4, ST3GAL5, ST7L, STAG3L3, STAG3L4, STAP1, STAP2, STAT1, STAT3, STAT4-AS1, STAT6, STIL, STIM1, STING1, STIP1, STK11IP, STK17B, STK35, STK4, STK40, STOML2, STPG1, STRA6, STX5-DT, STX7,
SUB1, SUN2, SUPT4H1, SUPV3L1, SUSD4, SYBU, SYF2, SYNE2, SYS1, SYS1-DBNDD2, SZRD1, TACC1, TADA1, TAF11, TAF15, TAF1A, TAF1A-AS1, TAF1B, TAF5, TAF8, TAFA2, TAGAP, TANC1, TAPBPL, TARS2,
TBC1D10A, TBC1D10B, TBC1D23, TBC1D31, TBC1D32, TBCCD1, TBCD, TBK1, TBL1X, TBL1XR1, TBPL1, TBX6, TBXAS1, TCEAL8, TCEANC2, TCERG1, TCF19, TCF3, TCF7L2, TCHP, TCTA, TCTN3, TDRKH, TDRKH-AS1, TECR,
TEP1, TEPSIN, TFDP2, TFG, TFPT, THAP4, THAP8, THAP9, THAP9-AS1, THBS3-AS1, THEMIS, THOC1, THUMPD3-AS1, TICRR, TIGD6, TIMM44, TIMM8B, TIPIN, TIPRL, TLR1, TLR6, TLR9, TM7SF3, TMA16, TMA7,
TMBIM6, TMC6, TMC8, TMCO1, TMEM102, TMEM106A, TMEM123, TMEM123-DT, TMEM126A, TMEM126B, TMEM140, TMEM14C, TMEM150A, TMEM154, TMEM160, TMEM161A, TMEM161B, TMEM161B-DT, TMEM186, TMEM205, TMEM218, TMEM245, TMEM259, TMEM33, TMEM38B,
TMEM41B, TMEM50A, TMEM59, TMEM60, TMEM67, TMEM69, TMEM70, TMEM79, TMEM87A, TMEM94, TMIGD3, TMPO-AS1, TMPOP2, TMSB10, TMX2, TMX2-CTNND1, TMX4, TNF, TNFRSF14, TNFSF10, TNKS, TNPO2, TNRC6B, TOE1, TOGARAM1,
TOM1L2, TOMM20, TOMM40, TOMM40L, TOMM7, TOP1MT, TOP2A, TOR1AIP1, TP53RK, TPCN1, TPGS1, TPM4, TPP2, TPR, TPRA1, TPRG1, TPRKB, TPX2, TRAF3IP2, TRAF3IP3, TRAF7, TRAJ27, TRAPPC2B, TRAPPC3, TRAPPC6A,
TRAT1, TRAV20, TRAV30, TRBV12-5, TRBV13, TRBV7-9, TRBV8-1, TRD-AS1, TRDJ2, TRDV1, TRDV3, TRGV3, TRGV7, TRIM2, TRIM22, TRIM24, TRIM34, TRIM52, TRIM66, TRIP10, TRIP4, TRMT1, TRMT5, TRMT6, TRPM2,
TRUB1, TSC1, TSGA10, TSHZ1, TSSC4, TTC1, TTC17, TTC23, TTC24, TTC3, TTC33, TTC39C, TTC41P, TTC9C, TTK, TTYH3, TUBB4B, TUBD1, TUBG1, TUFM, TUT1, TXK, TXNDC16, TXNL1, TXNL4A,
TXNRD1, TYRO3, TYW1, TYW1B, U2SURP, UACA, UBALD2, UBAP1, UBASH3A, UBC, UBE2B, UBE2R2-AS1, UBE2S, UBE2T, UBE2V1, UBE2V1P4, UBLCP1, UBP1, UBXN10, UBXN7-AS1, UCHL5, UCK2, UFC1, UFD1-AS1, UGGT1,
UGP2, UHRF2, UMAD1, UPF3A, UQCC1, UQCC4, UQCR11, UQCRQ, USF3, USP32, USP36, USP44, UTP11, UTP15, UTP3, UVRAG, UXS1, VAMP1, VAMP4, VANGL1, VAPA, VARS2, VBP1, VCP, VGLL4,
VMA22, VMP1, VPS11, VPS13B, VPS13C, VPS16, VPS29, VPS35L, VPS39, VPS41, VPS45, VPS4B, VPS50, VPS51, VPS52, VPS72, VRTN, VTA1, VTRNA1-1, WBP1, WBP11, WDCP, WDPCP, WDR1, WDR46,
WDR62, WDR7, WDR74, WDR77, WDR82, WDR89, WHAMM, WIPF1, WIPF2, WNK1, WWP1-AS1, XAB2, XIRP2, XPC, XPNPEP1, XPO1, YBX1, YIPF4, YLPM1, YWHAQP5, YWHAZ, Y_RNA, Z97198.1, Z99758.1, Z99774.1,
ZAP70, ZBED11, ZBED8L, ZBTB10, ZBTB11, ZBTB20, ZBTB20-AS4, ZBTB22, ZBTB25, ZBTB3, ZBTB40, ZBTB45, ZBTB5, ZBTB9, ZC2HC1C, ZC3H12D, ZC3H13, ZC3H4, ZC3H7A, ZC3H7B, ZC3HAV1, ZC3HC1, ZCCHC8, ZCCHC9, ZDHHC20P1,
ZDHHC5, ZFAND6, ZFP36L1, ZFX, ZFYVE1, ZFYVE26, ZIK1, ZKSCAN4, ZMYM4, ZMYND8, ZNF100, ZNF101, ZNF106, ZNF107, ZNF136, ZNF138, ZNF14, ZNF140, ZNF143, ZNF143-AS1, ZNF175, ZNF189, ZNF195, ZNF207, ZNF217,
ZNF22-AS1, ZNF222, ZNF25, ZNF25-DT, ZNF252P, ZNF253, ZNF254, ZNF256, ZNF257, ZNF263, ZNF267, ZNF273, ZNF280D, ZNF281, ZNF304, ZNF317, ZNF331, ZNF337, ZNF33B, ZNF37A, ZNF394, ZNF408, ZNF416, ZNF417, ZNF429,
ZNF43, ZNF430, ZNF431, ZNF433-AS1, ZNF439, ZNF44, ZNF441, ZNF442, ZNF443, ZNF486, ZNF490, ZNF491, ZNF493, ZNF519, ZNF521, ZNF547, ZNF548, ZNF559, ZNF559-ZNF177, ZNF563, ZNF564, ZNF57, ZNF576, ZNF585A, ZNF586,
ZNF587, ZNF587B, ZNF605, ZNF609, ZNF627, ZNF652-AS1, ZNF654, ZNF655, ZNF66, ZNF665, ZNF669, ZNF670, ZNF670-ZNF695, ZNF675, ZNF678, ZNF680, ZNF681, ZNF682, ZNF688, ZNF689, ZNF695, ZNF700, ZNF701, ZNF709, ZNF714,
ZNF718, ZNF721, ZNF724, ZNF726, ZNF730, ZNF736, ZNF737, ZNF738, ZNF749, ZNF77, ZNF774, ZNF775, ZNF776, ZNF782, ZNF785, ZNF789, ZNF790, ZNF791, ZNF799, ZNF814, ZNF821, ZNF823, ZNF83, ZNF830, ZNF837,
ZNF85, ZNF852, ZNF91, ZNF92, ZNF93, ZNHIT1, ZNHIT3, ZRANB2, ZRANB2-DT, ZRANB3, ZSCAN20, ZSCAN23, ZSWIM3, ZUP1, ZZZ3

Factor: TLX1 (T cell leukemia homeobox 1)
